Organism: Homo sapiens
Source: Harmonizome dataset GeneSigDB Published Gene Signatures
Set type: PubMedID
Association: gene-PubMedID associations by PubMedID of publication reporting gene signature
Measurement: association by data aggregation

Genes (131):
ACO1, ACP2, ACSM2B, ADA, ANKRD36B, ANKRD36BP2, ATF5, BCAT1, BPNT2, CCDC63, CCDC88A, CD38, CHPF, CHST2, COL15A1, CPEB4, CRTAP, CXCL12, DDX50, DEF8, DERL3, DHRS9, DNAJB9, DNAJC1, DOK5,
ELL2, EPHA4, EPOR, ERLEC1, FAM194C, FBXO43, FCGR1A, FER1L4, FICD, FKBP11, FLT3, FLYWCH2, FNDC3B, GABRB2, GGTA1P, GLRX, H1-10, HDGFL1, HDLBP, HOXB7, HSP90B1, HSPA13, HSPA5, HYOU1, ICA1,
IGF1, IGLV6-57, IL6R, ISL2, KCNIP2, KCNN3, KDELR1, KDELR2, KDELR3, LILRA6, LIPG, LOXL3, LZTS1, MAN1C1, MANF, MAP3K12, MAPKAPK3, MEI1, MGAT2, MIAT, MIXL1, MOGS, NAV1, NCAM1, NLN,
NUCB2, P2RX7, P2RY12, P4HB, PAQR6, PDIA3, PDIA5, PDK1, PLIN5, PLPP5, PPIB, PPOX, PRDM1, PRDX4, PRR5L, RASSF4, RPN1, RPN2, RRBP1, RTN3, RYBP, SCAMP5, SEC11C, SEC24D, SEL1L,
SEMA4A, SIL1, SLAMF7, SLC1A4, SLC41A2, SMCO4, SNCA, SPAG4, SPATA22, SPCS3, SPON2, SRPRB, SSR3, SSR4, SURF4, THEMIS2, TLR8, TMED10, TMEM184B, TNIK, TOMM40L, TRAM2, TRPS1, TXNDC11, UGGT1,
USO1, VDR, WIPI1, WNT5B, XBP1, XK

Gene set: 18974375-TableS5b
Study: PMID:18974375
Link: http://genesigdb.org/genesigdb/signaturedetail.jsp?signatureId=18974375-TableS5b
